GO term: regulation of alternative mRNA splicing, via spliceosome
Species: Sus scrofa
Database: Gene Ontology annotations
Description: Any process that modulates the frequency, rate or extent of alternative splicing of nuclear mRNAs.
Identifier: GO:0000381
Synonyms: regulation of alternative nuclear mRNA splicing, via spliceosome
Parent terms: is a regulation of mRNA splicing, via spliceosome
Regulates: regulates alternative mRNA splicing, via spliceosome
Aspect: biological process
Evidence codes: IBA biological aspect of ancestor; IEA electronic annotation; ISS sequence or structural similarity

Genes annotated directly (5):
- PUF60 (poly(U) binding splicing factor 60): involved in, IEA; IBA
- PTBP1 (polypyrimidine tract binding protein 1): involved in, IEA; ISS
- MYOD1 (myogenic differentiation 1): involved in, ISS PMID:9525963
- EIF4A3 (eukaryotic translation initiation factor 4A3): involved in, ISS
- RBFOX3 (RNA binding fox-1 homolog 3): involved in, IEA; IBA

Genes annotated directly: involved in, IBA (18):
RBM11, TIAL1, RBM7, SRSF5, CELF4, SRSF10, KHDRBS2, RBM4B, SRSF9, F1SF34, A0A286ZI50, KHDRBS3, SRSF2, YTHDC1, SRSF3, RBM14, SRSF7, SRSF1

Genes annotated directly: involved in, IEA (19):
- ARGLU1 (arginine and glutamate rich 1)
- LOC102165761 (heterogeneous nuclear ribonucleoprotein U)
- RBFOX1 (RNA binding fox-1 homolog 1)
- SRRM4 (serine/arginine repetitive matrix 4)
- RNPS1 (RNA binding protein with serine rich domain 1)
- FMR1 (Fragile X messenger ribonucleoprotein 1)
- ZBTB7A (zinc finger and BTB domain containing 7A)
- WTAP (WT1 associated protein)
- RBM8A (RNA binding motif protein 8A)
- HNRNPA1 (heterogeneous nuclear ribonucleoprotein A1)
- RBM5 (RNA binding motif protein 5)
- RBM15 (RNA binding motif protein 15)
- SAP18 (Sin3A associated protein 18)
- MAGOH (mago homolog, exon junction complex subunit)
- NOVA1 (NOVA alternative splicing regulator 1)
- RBFOX2 (RNA binding fox-1 homolog 2)
- THRAP3 (thyroid hormone receptor associated protein 3)
- HNRNPL (heterogeneous nuclear ribonucleoprotein L)
- NSRP1 (nuclear speckle splicing regulatory protein 1)

Genes annotated directly: involved in, IBA; IEA (8):
RBM24, SRSF12, TIA1, NOVA2, CELF6, RBM25, CELF5, RBM15B
